Organism: Homo sapiens
Source: ChEA3 tissue library, liver
Content: genes co-expressed with the factor in samples of this tissue

Co-expressed genes (300):
PHF2, BAZ2A, CPSF7, KMT2D, PRRC2B, PRRC2A, SETD1B, BRD2, SRRM2, HNRNPUL2, SUPT6H, EHMT1, SEC16A, RERE, ZNF609, SF1, SETD5, IKZF4, NPLOC4, UPF1, YY1AP1, SETD1A, TSC1, SAMD4B, PROB1,
SNAPC4, POLR2A, SRCAP, NXF1, SIN3A, RP11-274B21.4, ACIN1, CNOT12, DDX42, MECP2, SRSF4, AC004985.12, FOXJ3, RP11-287D1.3, RP11-261C10.7, HMGXB3, MARK2, ZSWIM8, ZNF592, DROSHA, GOLGA2, ZMIZ2, SPEN, ZBTB5, SIN3B,
NUP214, JADE2, TNRC18, MPRIP, SMG7, AC006449.1, AC006449.2, MSL1, ADCY6, MED12, CC2D1B, ZC3H7B, CREBBP, TAF4, VAV2, ATXN2L, ANAPC2, MAU2, MAML1, PKD1P6, POLE, NACC1, SKI, SYNGAP1, ZNF142,
TCF20, N4BP3, FBRS, C22orf46P, TNPO2, MAST2, EP300, U2AF2, NR2C2, ZC3H18, CASC3, RP4-740C4.5, TRRAP, MTA1, CHD3, NUMA1, PLCB3, GARIN1A, CDC42BPB, HCFC1, UCP3, GPR107, ULK1, QSOX2, NPIPA1,
LASP1, ZFYVE26, C22orf23, PPP1R26, INPPL1, KDM5C, SPINDOC, EIF4G1, ZNF621, ATN1, ARID1A, HTT, SOCS7, ZDHHC5, FNBP4, RBSN, IGHMBP2, USP36, RNF213, NCKAP5L, MBD6, CHRNA10, PRPF8, WASH5P, BLTP2,
SUGP2, DLG4, GCN1, MINK1, CDK13, DIAPH1, NLGN3, RP11-274B21.2, RSPH4A, ZZEF1, GSE1, YLPM1, EP400, MYO18A, NCOR2, N4BP1, RP11-274B21.3, PTBP1, SEC24C, MED1, CHERP, GPR179, CNOT3, CELF1, PRR12,
IKBKB, CLSTN3, KCND1, PIP4K2B, RCC2, TFAP2A, KRTAP5-3, KANSL3, TEP1, SIPA1L1, SNRNP70, POM121C, CTNND1, POGZ, ZBTB40, DVL3, NOTCH1, MYO9B, CRTC1, KANSL1, QRICH1, LARP1, DIP2B, ZC3H4, MICALL1,
MDC1, PRDM15, NDOR1, PIP5K1A, UBAP1L, SF3A1, SNX33, SCAF1, TAS2R5, ANKHD1-EIF4EBP3, GATAD2A, NBEAL2, ANKLE2, RBM14, PXN, SBF1, FOXK1, ATXN1L, MAP2K7, ZNF740, DNHD1, MTCL2, ILF3, CTD-2135J3.4, STK35,
GIGYF1, RP11-29H23.7, SKIC2, CAMSAP1, SZT2, RABGAP1, ZNF646, CIC, WNK1, ARHGAP39, POFUT2, PTPN23, ANKRD52, OCRL, CCDC93, DOT1L, BAG6, HNRNPA2B1, ZSWIM4, SLC35E2B, ZNF385A, CEP170B, FAM193A, INTS1, NUFIP2,
DDX23, TET3, HSD17B1P1, PPP1R13B, BICRA, YJEFN3, PCNX3, POM121, CTD-2021A8.3, USP35, CSRNP2, NSD1, UBR4, FOSL2, PACS2, NISCH, BRD1, TLE3, RAD9A, GIT1, TBC1D10B, TAS2R6P, TATDN2, SNRNP200, PKD1,
LSM14B, EPS8L2, KAT6A, CDAN1, RP11-206L10.2, NELFB, C15orf62, TRAF3, MGAT5B, OR2B7P, CNTROB, SBNO2, KATNIP, MLXIP, ADGRL1, SHANK3, CHD2, TRIO, MADD, CRAMP1, C2CD2, GOLGA3, HDAC7, NPIPB5, CDK12,
PHF12, SIPA1L3, TMEM131, STX16, RP11-101E5.7, FUS, AHDC1, ISCA1P3, DAZAP1, AGO1, ASXL1, NOTCH2, ZNF384, PACS1, KRABD3, NCOA6, RALGAPB, ATF6B, C1QTNF6, MT-ND5, ZBTB4, DPY19L2P5, VPS39, RAPGEF1, SPTAN1

Transcription factor: KDM2A (lysine demethylase 2A)
